Organism: Schizosaccharomyces pombe
Source: PomBase single-locus phenotype annotations

Genes whose perturbation gives this phenotype (2):
- byr2 (MAP kinase kinase kinase Byr2): byr2-deltaN(1-339) (partial_amino_acid_deletion, Overexpression, microscopy) PMID:15713656
- clr1 (SHREC complex intermodule linker subunit Clr1): clr1-3 (unknown, Not assayed or wild type, microscopy) PMID:1644273; clr1-1 (unknown, Not assayed or wild type, microscopy) PMID:1644273; clr1-2 (unknown, Not assayed or wild type, microscopy) PMID:1644273; 3 more

Phenotype: meiotic cell cycle entry and sporulation in haploid during nitrogen starvation
A cellular process phenotype in which haploid cells undergo meiotic nuclear division and attempt to sporulate when the cells are subject to nitrogen starvation. Haploid meiosis often results in the formation of a structure that resembles an azygotic ascus. Spores produced from a haploid cell have poor viability and appear to contain only 1/2C DNA on average.
Identifier: FYPO:0004361
Parent terms: is a meiotic cell cycle entry and sporulation in haploid
